# UMBILICAL VEIN

Organism: Homo sapiens
Source: Enrichr library TISSUES Curated 2025
Set type: genes or proteins expressed in a tissue or cell type
Resource: https://tissues.jensenlab.org/Search

Genes (82):
ABI1, ACE, ADAM15, ADD2, AKAP12, AKR1B10, ANGPT2, ANXA2, ARL4A, ATOH8, BCL2A1, BMAL2, BUB1B, CCN2, CETN2, CFLAR, CHST1, CHST2, CUX1, DGKE, DIO2, ECE1, ECSCR, ELOA, EMCN,
ENG, ENTPD1, ESM1, FADD, FAM124B, FGFR1, FIBP, FLT1, FN1, GP1BB, HERPUD1, IFT74, ITGBL1, JAG1, KCNIP2, KDR, LRP8, MYLK, NANOS3, NCF1, NDOR1, NDRG1, NDST1, P4HA3, PDE4D,
PHLDA2, PLAT, PLTP, POLI, PPP1CB, PPP2R5C, PRSS23, RIPK1, RORA, RPL14, S1PR1, SCARF1, SELE, SKIL, SLC12A6, SMAD7, STYX, TBXA2R, TCF15, TDP2, TNFAIP2, TNFAIP8, TNFRSF25, TNFSF15, TNFSF18,
TXNDC17, VAMP1, VCAM1, VWF, ZNF71, ZRANB1, ZYX
